Organism: Macaca mulatta
Source: Gene Ontology annotations
Aspect: biological process
Evidence codes: IBA biological aspect of ancestor; IEA electronic annotation

Genes annotated directly (3):
- MYOZ1 (myozenin 1): involved in, IBA
- MYOZ2 (myozenin 2): involved in, IEA; IBA
- MYOZ3 (myozenin 3): involved in, IBA

GO term: skeletal muscle fiber adaptation
Any process in which the skeletal muscle fibers change their phenotypic profiles in response to altered functional demands and a variety of signals. Muscle fibers are formed by the maturation of myotubes. They can be classed as slow, intermediate/fast or fast.
Identifier: GO:0043503
Synonyms: skeletal muscle fibre plasticity; skeletal myofiber plasticity; skeletal myofibre plasticity
Parent terms: is a cellular response to stimulus; part of skeletal muscle adaptation
